# losartan

Organism: Homo sapiens
Source: DSigDB
Evidence: ChEMBL activity

Targets (2):
- AGTR1 (angiotensin II receptor type 1)
- CYP3A4 (cytochrome P450 family 3 subfamily A member 4): Potency 19952.6 nM
